GO term: caspase binding
Species: Sus scrofa
Database: Gene Ontology annotations
Description: Binding to a caspase family protein.
Identifier: GO:0089720
Parent terms: is a protease binding
Aspect: molecular function
Evidence codes: IBA biological aspect of ancestor; IEA electronic annotation

Genes annotated directly (4):
- BFAR (bifunctional apoptosis regulator): enables, IEA
- CASP16 (caspase 16): enables, IBA
- RIOK3 (RIO kinase 3): enables, IEA
- RIPK2 (receptor interacting serine/threonine kinase 2): enables, IEA
